diabetic retinopathy
Xenopus laevis, Alliance of Genome Resources disease annotations

Disease of the RETINA as a complication of DIABETES MELLITUS. It is characterized by the progressive microvascular complications, such as ANEURYSM, interretinal EDEMA, and intraocular PATHOLOGIC NEOVASCULARIZATION.

Identifier: DOID:8947
Synonyms: diabetic retinopathies; retinal abnormality - diabetes-related
Parent terms: is a diabetic angiopathy; is a retinal vascular disease
Child terms with annotated genes: proliferative diabetic retinopathy (43); background diabetic retinopathy (12)
Evidence codes: IEA electronic annotation

Associated genes (132):
- vcam1.L (vascular cell adhesion molecule 1 L homeolog): marker via orthology, IEA based on VCAM1 (Hsa)
- serpinf1.L (serpin peptidase inhibitor, clade F (alpha-2 antiplasmin, pigment epithelium derived factor), member 1 L homeolog): marker via orthology, IEA based on SERPINF1 (Hsa)
- uts2.L (urotensin 2 L homeolog): marker via orthology, IEA based on UTS2 (Hsa)
- itga2.L (integrin subunit alpha 2 L homeolog): implicated via orthology, IEA based on ITGA2 (Hsa)
- tnf.S (tumor necrosis factor S homeolog): marker via orthology, IEA based on TNF (Hsa) | implicated via orthology, IEA based on TNF (Hsa)
- eng.S (endoglin S homeolog): marker via orthology, IEA based on ENG (Hsa)
- cxcl12.L (C-X-C motif chemokine ligand 12 L homeolog): marker via orthology, IEA based on CXCL12 (Hsa)
- cxcl10.S (C-X-C motif chemokine ligand 10 S homeolog): marker via orthology, IEA based on CXCL10 (Hsa)
- il18.L (interleukin 18 gene 1 L homeolog): marker via orthology, IEA based on IL18 (Hsa)
- hgf.S (hepatocyte growth factor S homeolog): marker via orthology, IEA based on HGF (Hsa)
- akr1b1.S (aldo-keto reductase family 1, member B1 (aldose reductase) S homeolog): implicated via orthology, IEA based on AKR1B1 (Hsa)
- nutf2.L (nuclear transport factor 2 L homeolog): marker via orthology, IEA based on NUTF2 (Hsa)
- cdkal1.S (CDK5 regulatory subunit associated protein 1-like 1 S homeolog): implicated via orthology, IEA based on CDKAL1 (Hsa)
- vegfa.S (vascular endothelial growth factor A S homeolog): implicated via orthology, IEA based on VEGFA (Hsa)
- egfr.S (epidermal growth factor receptor S homeolog): marker via orthology, IEA based on EGFR (Hsa)
- ccl5.S (chemokine (C-C motif) ligand 5 S homeolog): marker via orthology, IEA based on CCL5 (Hsa)
- adm.L (adrenomedullin L homeolog): marker via orthology, IEA based on ADM (Hsa)
- adipoq.S (adiponectin, C1Q and collagen domain containing S homeolog): implicated via orthology, IEA based on ADIPOQ (Hsa) | marker via orthology, IEA based on ADIPOQ (Hsa)
- hif1a.L (hypoxia inducible factor 1 subunit alpha L homeolog): marker via orthology, IEA based on HIF1A (Hsa)
- crp.L (C-reactive protein, pentraxin-related L homeolog): marker via orthology, IEA based on CRP (Hsa)
- cfh.S (complement factor H S homeolog): implicated via orthology, IEA based on CFH (Hsa)
- nos3.L (nitric oxide synthase 3 L homeolog): implicated via orthology, IEA based on NOS3 (Hsa)
- il10.S (interleukin 10 S homeolog): marker via orthology, IEA based on IL10 (Hsa) | implicated via orthology, IEA based on IL10 (Hsa)
- angpt1.S (angiopoietin 1 S homeolog): implicated via orthology, IEA based on ANGPT1 (Hsa)
- vegfa.L (vascular endothelial growth factor A L homeolog): implicated via orthology, IEA based on VEGFA (Hsa)
- nppa.S (natriuretic peptide A S homeolog): marker via orthology, IEA based on NPPA (Hsa)
- fgf2.S (fibroblast growth factor 2 S homeolog): marker via orthology, IEA based on FGF2 (Hsa)
- mysm1.L (Myb like, SWIRM and MPN domains 1 L homeolog): implicated via orthology, IEA based on MYSM1 (Hsa)
- cfb.L (complement factor B L homeolog): implicated via orthology, IEA based on CFB (Hsa)
- cxcl12.S (C-X-C motif chemokine ligand 12 S homeolog): marker via orthology, IEA based on CXCL12 (Hsa)
- serpine1.L (serpin peptidase inhibitor, clade E (nexin, plasminogen activator inhibitor type 1), member 1 L homeolog): implicated via orthology, IEA based on SERPINE1 (Hsa)
- kdm1a.S (lysine (K)-specific demethylase 1A S homeolog): marker via orthology, IEA based on KDM1A (Hsa)
- vtn.L (vitronectin L homeolog): marker via orthology, IEA based on VTN (Hsa)
- nppa.L (natriuretic peptide A L homeolog): marker via orthology, IEA based on NPPA (Hsa)
- clu.L (clusterin L homeolog): implicated via orthology, IEA based on CLU (Hsa)
- apoe.S (apolipoprotein E S homeolog): implicated via orthology, IEA based on APOE (Hsa)
- sgf29.L (SAGA complex associated factor 29 L homeolog): implicated via orthology, IEA based on SGF29 (Hsa)
- f13a1.S (coagulation factor XIII, A1 polypeptide S homeolog): marker via orthology, IEA based on F13A1 (Hsa)
- glo1.S (glyoxalase 1 S homeolog): implicated via orthology, IEA based on GLO1 (Hsa)
- gh1.L (growth hormone 1 L homeolog): implicated via orthology, IEA based on GH1 (Hsa)
- angpt1.L (angiopoietin 1 L homeolog): implicated via orthology, IEA based on ANGPT1 (Hsa)
- agt.L (angiotensinogen L homeolog): implicated via orthology, IEA based on AGT (Hsa)
- gstm1.S (glutathione S-transferase mu 1 S homeolog): implicated via orthology, IEA based on GSTM1 (Hsa)
- aoc3.L (amine oxidase, copper containing 3 L homeolog): marker via orthology, IEA based on AOC3 (Hsa)
- rbp4.S (retinol binding protein 4 S homeolog): marker via orthology, IEA based on RBP4 (Hsa)
- wfs1.L (Wolfram syndrome 1 (wolframin) L homeolog): implicated via orthology, IEA based on WFS1 (Hsa)
- il1b.S (interleukin 1 beta S homeolog): marker via orthology, IEA based on IL1B (Hsa)
- hgf.L (hepatocyte growth factor L homeolog): marker via orthology, IEA based on HGF (Hsa)
- vdr.L (vitamin D receptor L homeolog): implicated via orthology, IEA based on VDR (Hsa)
- mmp9.2.S (matrix metallopeptidase 9 gene 2 S homeolog): marker via orthology, IEA based on MMP9 (Hsa) | implicated via orthology, IEA based on MMP9 (Hsa)
- ace2.L (angiotensin converting enzyme 2 L homeolog): implicated via orthology, IEA based on ACE2 (Hsa)
- mmp2.S (matrix metallopeptidase 2 S homeolog): marker via orthology, IEA based on MMP2 (Hsa)
- vps26a.S (VPS26 retromer complex component A S homeolog): implicated via orthology, IEA based on VPS26A (Hsa)
- sod1.S (superoxide dismutase 1 S homeolog): implicated via orthology, IEA based on SOD1 (Hsa)
- edn1.S (endothelin 1 S homeolog): implicated via orthology, IEA based on EDN1 (Hsa)
- gstt1.L (glutathione S-transferase theta 1 L homeolog): implicated via orthology, IEA based on GSTT1 (Hsa)
- adm.S (adrenomedullin S homeolog): marker via orthology, IEA based on ADM (Hsa)
- aoc3.S (amine oxidase, copper containing 3 S homeolog): marker via orthology, IEA based on AOC3 (Hsa)
- agt.S (angiotensinogen S homeolog): implicated via orthology, IEA based on AGT (Hsa)
- sod3.L (superoxide dismutase 3 L homeolog): implicated via orthology, IEA based on SOD3 (Hsa)
- rbp4.L (retinol binding protein 4 L homeolog): marker via orthology, IEA based on RBP4 (Hsa)
- vps26a.L (VPS26 retromer complex component A L homeolog): implicated via orthology, IEA based on VPS26A (Hsa)
- apob.L (apolipoprotein B L homeolog): implicated via orthology, IEA based on APOB (Hsa)
- serpine1.S (serpin peptidase inhibitor, clade E (nexin, plasminogen activator inhibitor type 1), member 1 S homeolog): implicated via orthology, IEA based on SERPINE1 (Hsa)
- crp.4.L (C-reactive protein, pentraxin-related, gene 4 L homeolog): marker via orthology, IEA based on CRP (Hsa)
- vcam1.S (vascular cell adhesion molecule 1 S homeolog): marker via orthology, IEA based on VCAM1 (Hsa)
- ace2.S (angiotensin converting enzyme 2 S homeolog): implicated via orthology, IEA based on ACE2 (Hsa)
- apoe.L (apolipoprotein E L homeolog): implicated via orthology, IEA based on APOE (Hsa)
- cfh.L (complement factor H L homeolog): implicated via orthology, IEA based on CFH (Hsa)
- il6.L (interleukin 6 L homeolog): marker via orthology, IEA based on IL6 (Hsa) | implicated via orthology, IEA based on IL6 (Hsa)
- f3.L (coagulation factor III (thromboplastin, tissue factor) L homeolog): marker via orthology, IEA based on F3 (Hsa)
- crp.2.L (C-reactive protein, pentraxin-related, gene 2 L homeolog): marker via orthology, IEA based on CRP (Hsa)
- ccl5.L (chemokine (C-C motif) ligand 5 L homeolog): marker via orthology, IEA based on CCL5 (Hsa)
- glo1.L (glyoxalase 1 L homeolog): implicated via orthology, IEA based on GLO1 (Hsa)
- ace.L (angiotensin I converting enzyme L homeolog): implicated via orthology, IEA based on ACE (Hsa)
- ins.L (insulin L homeolog): implicated via orthology, IEA based on INS (Hsa)
- acp1.L (acid phosphatase 1 L homeolog): implicated via orthology, IEA based on ACP1 (Hsa)
- vwf.L (von Willebrand factor L homeolog): marker via orthology, IEA based on VWF (Hsa)
- hif1a.S (hypoxia inducible factor 1 subunit alpha S homeolog): marker via orthology, IEA based on HIF1A (Hsa)
- acp1.S (acid phosphatase 1 S homeolog): implicated via orthology, IEA based on ACP1 (Hsa)
- lta.L (lymphotoxin alpha L homeolog): implicated via orthology, IEA based on LTA (Hsa)
- uts2.S (urotensin 2 S homeolog): marker via orthology, IEA based on UTS2 (Hsa)
- adipoq.L (adiponectin, C1Q and collagen domain containing L homeolog): implicated via orthology, IEA based on ADIPOQ (Hsa) | marker via orthology, IEA based on ADIPOQ (Hsa)
- eng.L (endoglin L homeolog): marker via orthology, IEA based on ENG (Hsa)
- sod1.L (superoxide dismutase 1 L homeolog): implicated via orthology, IEA based on SOD1 (Hsa)
- sgf29.S (SAGA complex associated factor 29 S homeolog): implicated via orthology, IEA based on SGF29 (Hsa)
- flt1.S (fms-related tyrosine kinase 1 S homeolog): implicated via orthology, IEA based on FLT1 (Hsa)
- flt1.L (fms-related tyrosine kinase 1 L homeolog): implicated via orthology, IEA based on FLT1 (Hsa)
- mmp9.S (matrix metallopeptidase 9 gene 1 S homeolog): marker via orthology, IEA based on MMP9 (Hsa) | implicated via orthology, IEA based on MMP9 (Hsa)
- il10.L (interleukin 10 L homeolog): marker via orthology, IEA based on IL10 (Hsa) | implicated via orthology, IEA based on IL10 (Hsa)
- edn1.L (endothelin 1 L homeolog): implicated via orthology, IEA based on EDN1 (Hsa)
- cxcl10.L (C-X-C motif chemokine ligand 10 L homeolog): marker via orthology, IEA based on CXCL10 (Hsa)
- epo.L (erythropoietin L homeolog): implicated via orthology, IEA based on EPO (Hsa)
- il1b.L (interleukin 1 beta L homeolog): marker via orthology, IEA based on IL1B (Hsa)
- gh1.S (growth hormone 1 S homeolog): implicated via orthology, IEA based on GH1 (Hsa)
- ggt1.S (gamma-glutamyltransferase 1 S homeolog): marker via orthology, IEA based on GGT1 (Hsa)
- apoa4.S (apolipoprotein A4 S homeolog): marker via orthology, IEA based on APOA4 (Hsa)
- cfb.S (complement factor B S homeolog): implicated via orthology, IEA based on CFB (Hsa)
- apob.S (apolipoprotein B S homeolog): implicated via orthology, IEA based on APOB (Hsa)
- vdr.S (vitamin D receptor S homeolog): implicated via orthology, IEA based on VDR (Hsa)
- il18.S (interleukin 18 gene 1 S homeolog): marker via orthology, IEA based on IL18 (Hsa)
- ggt1.L (gamma-glutamyltransferase 1 L homeolog): marker via orthology, IEA based on GGT1 (Hsa)
- egfr.L (epidermal growth factor receptor L homeolog): marker via orthology, IEA based on EGFR (Hsa)
- igf1.L (insulin like growth factor 1 L homeolog): implicated via orthology, IEA based on IGF1 (Hsa) | marker via orthology, IEA based on IGF1 (Hsa)
- crp.2.S (C-reactive protein, pentraxin-related, gene 2 S homeolog): marker via orthology, IEA based on CRP (Hsa)
- il6.S (interleukin 6 S homeolog): implicated via orthology, IEA based on IL6 (Hsa) | marker via orthology, IEA based on IL6 (Hsa)
- xrcc1.S (X-ray repair complementing defective repair in Chinese hamster cells 1 S homeolog): implicated via orthology, IEA based on XRCC1 (Hsa)
- mthfr.L (methylenetetrahydrofolate reductase (NAD(P)H) L homeolog): implicated via orthology, IEA based on MTHFR (Hsa)
- xrcc1.L (X-ray repair complementing defective repair in Chinese hamster cells 1 L homeolog): implicated via orthology, IEA based on XRCC1 (Hsa)
- gc.S (group-specific component (vitamin D binding protein) S homeolog): marker via orthology, IEA based on GC (Hsa)
- f3.S (coagulation factor III (thromboplastin, tissue factor) S homeolog): marker via orthology, IEA based on F3 (Hsa)
- dll4.L (delta-like 4 L homeolog): marker via orthology, IEA based on DLL4 (Hsa)
- apoa4.L (apolipoprotein A4 L homeolog): marker via orthology, IEA based on APOA4 (Hsa)
- mmp9.2.L (matrix metallopeptidase 9 gene 2 L homeolog): implicated via orthology, IEA based on MMP9 (Hsa) | marker via orthology, IEA based on MMP9 (Hsa)
- sod3.S (superoxide dismutase 3 S homeolog): implicated via orthology, IEA based on SOD3 (Hsa)
- kdm1a.L (lysine (K)-specific demethylase 1A L homeolog): marker via orthology, IEA based on KDM1A (Hsa)
- epo.S (erythropoietin S homeolog): implicated via orthology, IEA based on EPO (Hsa)
- lta.S (lymphotoxin alpha S homeolog): implicated via orthology, IEA based on LTA (Hsa)
- ins.S (insulin S homeolog): implicated via orthology, IEA based on INS (Hsa)
- dll4.S (delta-like 4 S homeolog): marker via orthology, IEA based on DLL4 (Hsa)
- wfs1.S (Wolfram syndrome 1 (wolframin) S homeolog): implicated via orthology, IEA based on WFS1 (Hsa)
- ngf.L (nerve growth factor L homeolog): marker via orthology, IEA based on NGF (Hsa)
- tnf.L (tumor necrosis factor L homeolog): implicated via orthology, IEA based on TNF (Hsa) | marker via orthology, IEA based on TNF (Hsa)
- igf1.S (insulin like growth factor 1 S homeolog): marker via orthology, IEA based on IGF1 (Hsa) | implicated via orthology, IEA based on IGF1 (Hsa)
- fgf2.L (fibroblast growth factor 2 L homeolog): marker via orthology, IEA based on FGF2 (Hsa)
- mthfr.S (methylenetetrahydrofolate reductase (NAD(P)H) S homeolog): implicated via orthology, IEA based on MTHFR (Hsa)
- ngf.S (nerve growth factor S homeolog): marker via orthology, IEA based on NGF (Hsa)
- f13a1.L (coagulation factor XIII, A1 polypeptide L homeolog): marker via orthology, IEA based on F13A1 (Hsa)
- f7.S (coagulation factor 7 (serum prothrombin conversion accelerator) S homeolog): marker via orthology, IEA based on F7 (Hsa)
- itgb3.L (integrin subunit beta 3 L homeolog): marker via orthology, IEA based on ITGB3 (Hsa)
- akr1b1.L (aldo-keto reductase family 1, member B1 (aldose reductase) L homeolog): implicated via orthology, IEA based on AKR1B1 (Hsa)
- casp9.S (caspase 9 S homeolog): marker via orthology, IEA based on CASP9 (Hsa)

Further genes annotated to more specific terms (35):
- col6a3.S (collagen type VI alpha 3 chain S homeolog)
- srsf6.L (serine/arginine-rich splicing factor 6 L homeolog)
- cat.3.L (catalase, gene 3 L homeolog)
- ccn1.L (cellular communication network factor 1 L homeolog)
- cat.L (catalase, gene 1 L homeolog)
- bcor.S (BCL6 corepressor S homeolog)
- cat.2.L (catalase, gene 2 L homeolog)
- timm44.S (translocase of inner mitochondrial membrane 44 homolog S homeolog)
- il6r.S (interleukin 6 receptor S homeolog)
- col5a2.S (collagen, type V, alpha 2 S homeolog)
- ptpn1.L (protein tyrosine phosphatase non-receptor type 1 L homeolog)
- a2m.S (alpha-2-macroglobulin S homeolog)
- calu.S (calumenin S homeolog)
- ptpn1.S (protein tyrosine phosphatase non-receptor type 1 S homeolog)
- coro1c.L (coronin 1C L homeolog)
- cat.2.S (catalase, gene 2 S homeolog)
- ccn1.S (cellular communication network factor 1 S homeolog)
- map3k8.S (mitogen-activated protein kinase kinase kinase 8 S homeolog)
- slit2.S (slit guidance ligand 2 S homeolog)
- pdgfb.L (platelet derived growth factor subunit B L homeolog)
- cat.3.S (catalase, gene 3 S homeolog)
- cald1.S (caldesmon 1 S homeolog)
- slit2.L (slit guidance ligand 2 L homeolog)
- srsf6.S (serine/arginine-rich splicing factor 6 S homeolog)
- il6r.L (interleukin 6 receptor L homeolog)
- bcor.L (BCL6 corepressor L homeolog)
- map3k8.L (mitogen-activated protein kinase kinase kinase 8 L homeolog)
- coro1c.S (coronin 1C S homeolog)
- col6a3.L (collagen type VI alpha 3 chain L homeolog)
- col5a2.L (collagen, type V, alpha 2 L homeolog)
- calu.L (calumenin L homeolog)
- pdgfb.S (platelet derived growth factor subunit B S homeolog)
- enpp2.L (ectonucleotide pyrophosphatase/phosphodiesterase 2 L homeolog)
- cald1.L (caldesmon 1 L homeolog)
- enpp2.S (ectonucleotide pyrophosphatase/phosphodiesterase 2 S homeolog)
